Organism: Homo sapiens
Source: Harmonizome dataset PFOCR Pathway Figure Associations 2023
Set type: pathway

Genes (25):
BNIP2 MAPK14 TP53 RRAS2 EGFR BCL2 MAPK1 JAK2 MAPK3 SRC JAK1 FGFR3 CASP3 RAC1 PTK2 PRKCD SOS1 PRKACA SOCS3 JUN PRKCA STAT3 PIN1 HRAS RAF1

Gene list: PMC3117391__F3
Pathway for getifinib and docetaxel to generate the synergistic effects on KRT8 (Pathway Figure Optical Character Recognition, )
Study: PMC3117391
Link: https://pfocr.wikipathways.org/figures/PMC3117391__F3.html
